Seizures-scoliosis-macrocephaly syndrome ORPHA:466926
Homo sapiens, Enrichr library Orphanet Augmented 2021

Set type: genes associated with a disease
Resource: http://www.orphadata.org/

Genes (101):
ACO1 ADAM9 ADH5 AJUBA ALDH18A1 ARF4 ARSJ BMP1 CALU CANX CAVIN1 CCN1 CD151 CD276 CD59 CNOT12 COPA COPB1 COPB2 COPG1 DAG1 DCBLD2 DDOST DOLK EMC1
EVA1A EXT2 FKBP10 FKBP9 FLNB FN1 FRMD6 GALNT2 GANAB GPC1 GPR107 GPR176 GPX8 HDLBP IARS2 ICMT ITGAV ITGB1 KDELR2 KDELR3 KIRREL1 LAMB1 LAMB2 LAMC1 LMAN2L
LOXL2 LRRC42 LRRC59 MBTPS1 MORF4L2 MPZL1 NIBAN2 NOMO1 NOMO2 P4HB PDIA3 PDIA4 PDIA6 PGM3 PLOD1 PLOD3 POFUT1 POGLUT2 POMGNT1 PPIC PRDX4 PSMD2 RAI14 RCN1 RHBDF1
RPN1 RPN2 SEC61A1 SERPINH1 SHC1 SLC39A14 SLC39A7 SND1 SNX7 SRPX SRPX2 STT3A SURF4 SYDE1 TCTN3 TLCD3A TMED10 TMED2 TNFAIP1 TPBG TRAM2 TWSG1 TXNDC5 ULBP3 VAT1
VCP
